2,3,7,8-tetrachlorodibenzo-p-dioxin (TCDD)
Homo sapiens, miEAA, SM2miR mature

microRNAs (3):
- hsa-miR-335-5p
- hsa-miR-25-3p
- hsa-miR-92a-3p
